arylalkyl acylamidase activity
Gallus gallus, Gene Ontology annotations

Catalysis of the reaction: H2O + N-acetylarylalkylamine = acetate + arylalkylamine.

Identifier: GO:0047416
Parent terms: is a hydrolase activity, acting on carbon-nitrogen (but not peptide) bonds, in linear amides
Aspect: molecular function
Evidence codes: IEA electronic annotation

Genes annotated directly (1):
- AADAC (arylacetamide deacetylase): enables, IEA
